Gene list: contrast
Species: Homo sapiens
Database: Harmonizome dataset GeneRIF Biological Term Annotations
Set type: biological term
Association: gene-biological term associations from literature-supported statements describing functions of genes
Measurement: association by literature curation

Genes (499):
ABCB1, ABCC2, ABCD1, ABL1, ACE, ACKR3, ACO1, ACTB, ADAM10, ADAM17, ADAM19, ADAM9, ADIPOQ, ADIPOR1, ADM, ADORA2A, ADRB2, AGRN, AHR, AKAP10, AKR1B1, AKT1, AKT2, ALB, ALDH2,
ALOX15, ALOXE3, AMER3, ANXA1, ANXA2, APOBEC3H, APOE, APP, AR, ARIH2, ARMC3, ARR3, ARRB2, ASAP1, ATF2, ATXN1, AVP, AXL, BAALC, BAX, BCHE, BCL2, BCL2L1, BCL2L10, BDKRB1,
BDKRB2, BDNF, BRAF, BRCA1, BRCA2, CACNA1A, CALCA, CALR, CAMP, CASP8, CAV2, CBS, CCL2, CCN2, CCNL1, CCNL2, CCR1, CCR2, CCR5, CCR7, CD163, CD247, CD40, CD40LG, CD44,
CD52, CD74, CDK1, CDK2, CDKN1B, CDKN2A, CDX2, CFAP410, CFH, CFLAR, CFTR, CHAF1B, CHCHD4, CHEK2, CHI3L1, CHIT1, CHRM3, CNR1, COL1A2, CP, CREB1, CRP, CRYAB, CRYGD, CSF2,
CSNK2A1, CSNK2A2, CST3, CTAG1B, CTNNB1, CTSH, CTSS, CTSZ, CX3CL1, CX3CR1, CXCL10, CXCL12, CXCL13, CXCL8, CXCR4, CYBA, CYP17A1, CYP46A1, DBN1, DCX, DEFB109A, DISC1, DKK1, DMD, DOK7,
DRD2, DRD3, EBI3, EDN1, EDN2, EDN3, EEF1A1, EEF1A2, EGF, EGFR, EIF2AK2, EPAS1, EPHB2, EPHB4, ERBB2, ESR1, ESR2, F2R, F2RL3, F3, F7, FABP3, FABP7, FANCD2, FAS,
FBXW7, FCER2, FCGR2A, FCGR2B, FCGR2C, FCGR3A, FCGR3B, FCN2, FGF2, FGFR1, FGFR2, FGFR3, FLT1, FMOD, FMR1, FN1, FOLH1, FOXP3, FPR1, FRG1, FSTL3, FTMT, FYN, GAD1, GAD2,
GATA4, GATA6, GDF15, GGT1, GH1, GHRH, GHRL, GJB2, GLP1R, GNAS, GNB3, GPX4, GRK5, GSK3B, GSN, GSTA1, GSTM1, GSTP1, GSTT1, GYPC, HAMP, HBA2, HBB, HCAR2, HCAR3,
HCCS, HCN3, HCRTR2, HEPH, HFE, HIC1, HIF1A, HLA-C, HLA-DRB1, HMGB1, HMOX1, HNF1A, HNF1B, HNRNPL, HRAS, HSD3B1, HSP90AA1, HSPA5, HSPA8, HSPG2, HYAL1, ICAM1, ID1, IDH1, IFNAR1,
IFNG, IFNL1, IFNL2, IFNL3, IGF1, IGF2, IGFBP4, IGFBP7, IGH, IKZF1, IL10, IL11, IL12A, IL13, IL13RA2, IL17A, IL18, IL1A, IL1B, IL2, IL22, IL3, IL4, IL4I1, IL6,
IL6R, IL7, INHBA, INHBB, INHBC, INHBE, IRAK1, IRAK4, IRF4, IRF7, ITGA4, ITGAL, ITGAM, ITGB2, JAK1, JAK2, JUN, KDR, KEAP1, KIR2DL2, KIR2DL3, KIR2DS2, KIT, KLF1, KRAS,
KRT19, KRT7, LAMP1, LCK, LCN2, LDLR, LEP, LEPR, LGALS1, LGALS3, LHX1, LITAF, LRP1, LRP5, LYN, LYNX1, MAP2, MAPK1, MAPK3, MAPK4, MAPK8, MAPT, MASP2, MBL2, MC1R,
MDM2, MESD, MIF, MIR122, MIR182, MLH1, MMP1, MMP2, MMP9, MPO, MT-ND5, MTHFR, MUC1, MUC2, MUC5AC, MX1, MYC, NAT1, NAT2, NCOR1, NECTIN4, NEFL, NEURL1B, NF1, NFATC1,
NFE2L2, NFKB1, NKX2-1, NOS2, NOS3, NOTCH1, NPY, NR2F1, NR3C1, NRG1, NRP1, NRP2, NTN1, NTRK1, NTRK2, NTS, OR1E3, OXT, P2RX5, PABPN1, PADI4, PAPPA, PAWR, PDPK1, PECAM1,
PGF, PHB1, PIGF, PIK3CA, PIK3CD, PIK3CG, PIN1, PKD1, PLA2G15, PLAUR, PLK1, PLSCR1, PNPLA2, PPARD, PPARG, PRAG1, PRF1, PRKN, PRKRA, PRL, PRMT5, PSEN1, PSEN2, PTEN, PTK2,
PTPN11, PTPN22, PTPRS, PVALB, PXN, RAB11A, RAB4A, RAB6A, RACK1, RAF1, RDH13, REN, RETN, RHOA, RHOXF2, RNASE3, RND2, RYR2, S100A1, S100A12, S100A9, S100B, S1PR1, S1PR4, SAT1,
SAT2, SATB1, SCN4B, SCN9A, SDC1, SDHB, SELE, SELL, SELP, SERPINB4, SFRP4, SFTPA1, SFTPC, SHBG, SHOX, SIAH1, SIAH2, SIGLEC9, SIRT1, SKIC3, SLC17A5, SLC26A4, SLC29A1, SLC29A2, SLC2A1,
SLC39A6, SLC6A3, SLC6A4, SLC9A1, SLCO2B1, SMAD6, SMARCA1, SNCA, SNTA1, SOD2, SPARCL1, SPAST, SPI1, SRC, SST, STAT1, STAT3, STAT5A, STAT5B, STIM1, STIP1, STK11, SUMO4, SUN1, SYCP3,
SYP, SYT7, TAB2, TBC1D4, TERC, TERT, TET2, TFF3, TGFB1, TGFBI, THBS1, TIAL1, TIMM10, TIMM22, TIMM9, TIMP1, TIMP2, TIMP3, TLR2, TLR9, TNF, TNFAIP6, TNFRSF11B, TNFRSF13B, TNFRSF1A,
TNFRSF1B, TNFSF11, TP53, TP53INP1, TP63, TPT1, TRAF2, TRAF3, TREML1, TRIP6, TRPV2, TSHR, TSLP, TXNL4B, TXNRD2, UGT2B17, UMOD, VCAN, VEGFA, VLDLR, WT1, XRCC1, YY1, ZNHIT3
